# aldehyde oxidase activity

Organism: Bos taurus
Source: Gene Ontology annotations
Aspect: molecular function
Evidence codes: IBA biological aspect of ancestor; IEA electronic annotation; ISS sequence or structural similarity

Catalysis of the reaction: an aldehyde + O2 + H2O = a carboxylate + H2O2 + H+.

Genes annotated directly (3):
- AOX1 (aldehyde oxidase 1): enables, IEA; IBA; ISS
- AOX2 (aldehyde oxidase 2): enables, IEA; IBA
- AOX4 (aldehyde oxidase 4): enables, IEA; IBA

Identifier: GO:0004031
Parent terms: is a oxidoreductase activity, acting on the aldehyde or oxo group of donors, oxygen as acceptor
Child terms with annotated genes: pyridoxal oxidase activity (1); aryl-aldehyde oxidase activity (1)
